Organism: Macaca mulatta
Source: Gene Ontology annotations
Aspect: biological process
Evidence codes: IEA electronic annotation

Genes annotated directly (2):
- IL6R (interleukin 6 receptor): involved in, IEA
- PDGFB (platelet derived growth factor subunit B): involved in, IEA

GO term: positive regulation of glomerular mesangial cell proliferation
Any process that increases the frequency, rate or extent of glomerular mesangial cell proliferation.
Identifier: GO:0072126
Parent terms: is a regulation of glomerular mesangial cell proliferation; is a positive regulation of cell proliferation involved in kidney development
Regulates: positively regulates glomerular mesangial cell proliferation
